GO term: negative regulation of striated muscle cell apoptotic process
Species: Sus scrofa
Database: Gene Ontology annotations
Description: Any process that decreases the rate or extent of striated muscle cell apoptotic process, a form of programmed cell death induced by external or internal signals that trigger the activity of proteolytic caspases whose actions dismantle a striated muscle cell and result in its death.
Identifier: GO:0010664
Synonyms: down regulation of striated muscle cell apoptosis; down-regulation of striated muscle cell apoptosis; downregulation of striated muscle cell apoptosis
Parent terms: is a negative regulation of muscle cell apoptotic process; is a regulation of striated muscle cell apoptotic process
Regulates: negatively regulates striated muscle cell apoptotic process
Child terms with annotated genes: negative regulation of cardiac muscle cell apoptotic process (9)
Aspect: biological process
Evidence codes: IEA electronic annotation

Genes annotated directly (1):
- BAG3 (BAG cochaperone 3): involved in, IEA

Further genes annotated to more specific terms (9):
ADRB2 ATP5IF1 GATA4 GPR35 HAND2 MDK NKX2-5 NUPR1 PPP1R10
